BL2735 (SRA1)
Homo sapiens, Harmonizome dataset NURSA Protein Complexes

Set type: protein complex
Association: protein-protein complex associations by identification of protein in complex recovered using IP-MS
Measurement: protein complex by immuno-precipitation followed by mass spectrometry

Genes (45):
- RUFY1 (RUN and FYVE domain containing 1)
- ARID1A (AT-rich interaction domain 1A)
- EIF4A2 (eukaryotic translation initiation factor 4A2)
- TUBB4B (tubulin beta 4B class IVb)
- AAK1 (AP2 associated kinase 1)
- HSPA5 (heat shock protein family A (Hsp70) member 5)
- HSPA8 (heat shock protein family A (Hsp70) member 8)
- ATXN1L (ataxin 1 like)
- FLNA (filamin A)
- HSP90AA1 (heat shock protein 90 alpha family class A member 1)
- PCBP1 (poly(rC) binding protein 1)
- SPTBN1 (spectrin beta, non-erythrocytic 1)
- HSPA1B (heat shock protein family A (Hsp70) member 1B)
- NUMA1 (nuclear mitotic apparatus protein 1)
- HNRNPA2B1 (heterogeneous nuclear ribonucleoprotein A2/B1)
- HNRNPA1 (heterogeneous nuclear ribonucleoprotein A1)
- ACTL6A (actin like 6A)
- HNRNPM (heterogeneous nuclear ribonucleoprotein M)
- ATXN1 (ataxin 1)
- QKI (QKI, KH domain containing RNA binding)
- HNRNPU (heterogeneous nuclear ribonucleoprotein U)
- CIC (capicua transcriptional repressor)
- ZYX (zyxin)
- AHNAK (AHNAK nucleoprotein)
- ARG1 (arginase 1)
- EPRS1 (glutamyl-prolyl-tRNA synthetase 1)
- PCBP2 (poly(rC) binding protein 2)
- TOP2A (DNA topoisomerase II alpha)
- SRA1 (steroid receptor RNA activator 1)
- DDX5 (DEAD-box helicase 5)
- TP53BP1 (tumor protein p53 binding protein 1)
- GAPDH (glyceraldehyde-3-phosphate dehydrogenase)
- HNRNPC (heterogeneous nuclear ribonucleoprotein C)
- SAPCD2 (suppressor APC domain containing 2)
- HSPA9 (heat shock protein family A (Hsp70) member 9)
- TUBB (tubulin beta class I)
- TUBB3 (tubulin beta 3 class III)
- ACTG1 (actin gamma 1)
- SEC16A (SEC16 homolog A, endoplasmic reticulum export factor)
- LMNA (lamin A/C)
- DDB1 (damage specific DNA binding protein 1)
- NDRG1 (N-myc downstream regulated 1)
- TARDBP (TAR DNA binding protein)
- HSPB1 (heat shock protein family B (small) member 1)
- HSPA1L (heat shock protein family A (Hsp70) member 1 like)
